Set: protein transport (GO:0015031)
Species: Caenorhabditis elegans
Database: WormEnrichr library GO Biological Process 2018
Set type: genes annotated to a Gene Ontology biological process

Genes (96):
rabr-1 rund-1 rabr-4 rab-11.2 rab-7 R06F6.8 sec-31 uso-1 sec-61.G warf-1 rab-21 rab-5 hid-1 rab-30 rab-1 phaf-1 copa-1 rab-14 rab-3 snx-17 tbc-2 glo-1 let-413 vps-29 arf-6
syx-17 vps-26 C52B11.5 unc-64 scm-1 Y41C4A.11 arc-1 tmed-1 nsf-1 Y54E10BR.2 snap-1 tbc-8 tmed-10 vps-2 syx-4 rab-6.1 rab-28 T03F1.12 rab-11.1 rab-35 rab-8 npp-9 tmed-3 tbc-3 rab-33
rab-10 syx-3 sel-9 rab-19 Y71F9AR.2 arl-1 vps-16 tbck-1 eat-17 Y47G6A.18 tmed-13 Y57G11C.22 tmed-12 vps-35 npp-16 rab-18 vps-24 unc-119 rabr-2 aex-6 did-2 tmed-4 tbc-9 rab-6.2 sar-1
rab-39 syx-7 C26C6.9 arf-5 syx-2 npp-10 unc-108 rabr-3 C01A2.4 snx-27 syx-16 syx-5 F54C8.7 apd-3 ran-5 arf-1 C56E6.2 rab-37 rbg-3 Y59A8B.8 tbc-6
